# Ectromelia virus ERPV DNA polymerase

Organism: Homo sapiens
Source: Enrichr library Virus-Host PPI P-HIPSTer 2020
Set type: human proteins that interact, or are predicted to interact, with a virus or viral protein
Resource: http://phipster.org/

Genes (56):
- ABI1 (abl interactor 1)
- APP (amyloid beta precursor protein)
- ATM (ATM serine/threonine kinase)
- B2M (beta-2-microglobulin)
- BAG3 (BAG cochaperone 3)
- BRCA1 (BRCA1 DNA repair associated)
- CD8A (CD8 subunit alpha)
- CDK2 (cyclin dependent kinase 2)
- CSNK2A1 (casein kinase 2 alpha 1)
- CTNNB1 (catenin beta 1)
- CUL3 (cullin 3)
- EGFR (epidermal growth factor receptor)
- ELAVL1 (ELAV like RNA binding protein 1)
- EP300 (EP300 lysine acetyltransferase)
- ESR1 (estrogen receptor 1)
- EVL (Enah/Vasp-like)
- EZR (ezrin)
- FASLG (Fas ligand)
- FMNL1 (formin like 1)
- FN1 (fibronectin 1)
- GRB2 (growth factor receptor bound protein 2)
- GSK3B (glycogen synthase kinase 3 beta)
- HSP90AA1 (heat shock protein 90 alpha family class A member 1)
- HSPA4 (heat shock protein family A (Hsp70) member 4)
- ITGA4 (integrin subunit alpha 4)
- MEX3C (mex-3 RNA binding family member C)
- MSN (moesin)
- NPM1 (nucleophosmin 1)
- PAN2 (poly(A) specific ribonuclease subunit PAN2)
- PDE4D (phosphodiesterase 4D)
- PSMD1 (proteasome 26S subunit, non-ATPase 1)
- RAD23B (RAD23 nucleotide excision repair protein B)
- SFN (stratifin)
- SIRT1 (sirtuin 1)
- SQSTM1 (sequestosome 1)
- SRC (SRC proto-oncogene, non-receptor tyrosine kinase)
- SRPK2 (SRSF protein kinase 2)
- STAT1 (signal transducer and activator of transcription 1)
- STAT3 (signal transducer and activator of transcription 3)
- SUMO1 (small ubiquitin like modifier 1)
- TAP2 (transporter 2, ATP binding cassette subfamily B member)
- TARS1 (threonyl-tRNA synthetase 1)
- TNFRSF1A (TNF receptor superfamily member 1A)
- TRIB3 (tribbles pseudokinase 3)
- TRIM28 (tripartite motif containing 28)
- UBC (ubiquitin C)
- UBD (ubiquitin like modifier D)
- VARS1 (valyl-tRNA synthetase 1)
- VCAM1 (vascular cell adhesion molecule 1)
- VCP (valosin containing protein)
- YWHAB (tyrosine 3-monooxygenase/tryptophan 5-monooxygenase activation protein beta)
- YWHAE (tyrosine 3-monooxygenase/tryptophan 5-monooxygenase activation protein epsilon)
- YWHAG (tyrosine 3-monooxygenase/tryptophan 5-monooxygenase activation protein gamma)
- YWHAH (tyrosine 3-monooxygenase/tryptophan 5-monooxygenase activation protein eta)
- YWHAQ (tyrosine 3-monooxygenase/tryptophan 5-monooxygenase activation protein theta)
- YWHAZ (tyrosine 3-monooxygenase/tryptophan 5-monooxygenase activation protein zeta)
